GOBP_POSITIVE_REGULATION_OF_PROTEIN_UBIQUITINATION
Homo sapiens, MSigDB 2026.2.Hs, GO biological process

positive regulation of protein ubiquitination

Exact source: GO:0031398

Members (94):
- AMER1 (APC membrane recruitment protein 1)
- ANGPT1 (angiopoietin 1)
- ARRDC3 (arrestin domain containing 3)
- ARRDC4 (arrestin domain containing 4)
- AXIN1 (axin 1)
- BCL10 (BCL10 immune signaling adaptor)
- BIRC2 (baculoviral IAP repeat containing 2)
- BIRC3 (baculoviral IAP repeat containing 3)
- BIRC7 (baculoviral IAP repeat containing 7)
- BIRC8 (baculoviral IAP repeat containing 8)
- BMI1 (BMI1 proto-oncogene, polycomb ring finger)
- CAV1 (caveolin 1)
- CDC14B (cell division cycle 14B)
- CDC20 (cell division cycle 20)
- CDK5RAP3 (CDK5 regulatory subunit associated protein 3)
- CENPS (centromere protein S)
- CENPX (centromere protein X)
- COMMD1 (copper metabolism domain containing 1)
- CRY1 (cryptochrome circadian regulator 1)
- CUL3 (cullin 3)
- DDX3X (DEAD-box helicase 3 X-linked)
- DERL1 (derlin 1)
- DNAJA3 (DnaJ heat shock protein family (Hsp40) member A3)
- DNAJB2 (DnaJ heat shock protein family (Hsp40) member B2)
- FAM107A (family with sequence similarity 107 member A)
- FANCI (FA complementation group I)
- FANCM (FA complementation group M)
- FBXO33 (F-box protein 33)
- FBXO4 (F-box protein 4)
- FBXW7 (F-box and WD repeat domain containing 7)
- FZR1 (fizzy and cell division cycle 20 related 1)
- GABARAP (GABA type A receptor-associated protein)
- GSK3A (glycogen synthase kinase 3 alpha)
- GSK3B (glycogen synthase kinase 3 beta)
- HAMP (hepcidin antimicrobial peptide)
- HDAC3 (histone deacetylase 3)
- HSPA5 (heat shock protein family A (Hsp70) member 5)
- HSPBP1 (HSPA (Hsp70) binding protein 1)
- HUWE1 (HECT, UBA and WWE domain containing E3 ubiquitin protein ligase 1)
- INAVA (innate immunity activator)
- IP6K2 (inositol hexakisphosphate kinase 2)
- KCTD10 (potassium channel tetramerization domain containing 10)
- KDM1A (lysine demethylase 1A)
- KLHL40 (kelch like family member 40)
- LAPTM5 (lysosomal protein transmembrane 5)
- LRRK2 (leucine rich repeat kinase 2)
- MAGEA2 (MAGE family member A2)
- MAGEA2B (MAGE family member A2B)
- MAGEC2 (MAGE family member C2)
- MALT1 (MALT1 paracaspase)
- MAPK9 (mitogen-activated protein kinase 9)
- MARCHF7 (membrane associated ring-CH-type finger 7)
- MTA1 (metastasis associated 1)
- MYCBP2 (MYC binding protein 2)
- NDFIP1 (Nedd4 family interacting protein 1)
- NDFIP2 (Nedd4 family interacting protein 2)
- NOD2 (nucleotide binding oligomerization domain containing 2)
- NSMCE3 (NSE3 component of SMC5/6 complex)
- PAXIP1 (PAX interacting protein 1)
- PDCD6 (programmed cell death 6)
- PEF1 (penta-EF-hand domain containing 1)
- PHF23 (PHD finger protein 23)
- PINK1 (PTEN induced kinase 1)
- PRICKLE1 (prickle planar cell polarity protein 1)
- PRKN (parkin RBR E3 ubiquitin protein ligase)
- PSMD10 (proteasome 26S subunit, non-ATPase 10)
- PTPN22 (protein tyrosine phosphatase non-receptor type 22)
- PTTG1IP (PTTG1 interacting protein)
- RASSF1 (Ras association domain family member 1)
- RBX1 (ring-box 1)
- RIPK2 (receptor interacting serine/threonine kinase 2)
- RPS2 (ribosomal protein S2)
- SENP2 (SUMO specific peptidase 2)
- SEPTIN4 (septin 4)
- SPHK1 (sphingosine kinase 1)
- SPRTN (SprT-like N-terminal domain)
- SPSB4 (splA/ryanodine receptor domain and SOCS box containing 4)
- STUB1 (STIP1 homology and U-box containing protein 1)
- TBC1D7 (TBC1 domain family member 7)
- TRAF6 (TNF receptor associated factor 6)
- TRIB3 (tribbles pseudokinase 3)
- TSPYL5 (TSPY like 5)
- UBB (ubiquitin B)
- UBE2C (ubiquitin conjugating enzyme E2 C)
- UBE2D1 (ubiquitin conjugating enzyme E2 D1)
- UBE2L3 (ubiquitin conjugating enzyme E2 L3)
- UBE2N (ubiquitin conjugating enzyme E2 N)
- UBE2S (ubiquitin conjugating enzyme E2 S)
- UBE2V1 (ubiquitin conjugating enzyme E2 V1)
- UBE2V2 (ubiquitin conjugating enzyme E2 V2)
- UBE3A (ubiquitin protein ligase E3A)
- UBQLN1 (ubiquilin 1)
- WFS1 (wolframin ER transmembrane glycoprotein)
- XIAP (X-linked inhibitor of apoptosis)
